Transcription factor: ZNF844 (zinc finger protein 844)
Species: Homo sapiens
Database: ChEA3 tissue library, skin
Content: genes co-expressed with the factor in samples of this tissue

Co-expressed genes (300):
SLC35E3, CA5A, SAG, C5AR2, RP11-307A17.2, ZBTB8B, NIBAN3, SSTR2, KIR3DX1, ACBD7, ZNF556, EYS, ZNF713, ZNF382, ZNF383, TSLIG3C, ZNF506, RPS6KA5, C2orf81, AP4S1, MCF2L2, ZNF891, MORN3, RP11-286N22.8, ZNF793,
FCAR, FAM221A, GALR1, CDKL5, NPFFR1, LRRC57, FRRS1L, KIF6, MPLKIP, KLB, FAM227A, MBD5, ZNF774, C4orf36, TOGARAM2, CFAP92, RP5-1000K24.2, ZNF766, PCDHA4, CNKSR3, A1BG, ZNF665, GLIPR1L2, HCAR1, CTCFL,
PKD1L2, NUGGC, DACT3, OLA1P3, ZNF674, TMEM213, RP11-153M7.3, HAMP, SLC60A2, SPATA6L, CHST6, PTGES3L, ZNF8, ZNF26, F2RL3, NCMAP, RP11-169L17.3, PPP5D1P, PDE6A, SCAND2P, ZNF554, TRIM73, ZBTB25, SCIMP, USP8,
KLHL33, RASGRP3, MTO1, L2HGDH, SPIB, TMC2, CHRNA7, CHST12, GTF2IRD2, MRPS17P1, OPHN1, KLRD1, IYD, ZNF765, TCF23, CRX, TMEM192, ZNF347, HINFP, XKR9, MEFV, ORC4, ZBTB8A, SLC19A3, SLC25A16,
MGAT4C, WDR31, IL12RB1, CCDC30, AC073065.3, COL28A1, RNF125, ZNF785, LINC02898, ASB3, C2orf92, ADAMTSL3, GEMIN6, CTD-2521M24.4, RP11-586D19.1, ZNF431, ADGRD2, CDC20B, PGM5P2, CTD-2554C21.2, ZNF557, SCAI, CATSPERG, SLC26A8, METTL2B,
PDE4C, ACSM2B, CAPS, NMNAT1, CYSLTR1, HERC2P8, RILPL1, ZNF101, NKAP, TMEM266, SLC28A2, CTRC, TPTE2P2, SLC11A1, ZNF169, PTCHD1, SLC27A5, HERC2P5, CACNG8, ZNF154, LRRC74B, ZNF726, PEX26, EFHC1, CEACAM22P,
USHBP1, MYT1L, HTRA4, ZFP14, C12orf76, DMAC2L, C4BPB, P2RX5-TAX1BP3, OR51E2, PRR19, EFCAB3, TERB1, MAPT, TMEM116, PDZD7, ZNF829, SV2C, EML6, OPRD1, HYPK, THAP6, GSG1, ABHD1, ODF2L, YAF2,
CYP1A2, ZNF280D, ADH4, PLEKHD1, NEK5, AGO3, BCL2L15, TCTN1, KCNB1, ATP1A4, WHAMMP2, LDHAL6CP, LRCH3, FAM228B, SLC14A2, RP11-44F14.1, SCN3B, TMEM236, HELB, NLRP12, WDPCP, CCDC90B, AC156455.2, CFAP54, ADGRG2,
RP11-111M22.2, TLCD2, FTO, ASB18, CRYBB2P1, RNF115, LAIR1, WHAMMP3, RP11-455G16.1, CPAMD8, CLN5, KCNG4, KCNA7, SFXN2, ZNF788P, TPH2, SERPINA10, SPACA6, ORAI2, ACOT11, CCDC198, CLNK, GOSR1, UNC13C, PTGR2,
RP11-15G8.1, YWHAQP5, TYW5, ZKSCAN3, MTFMT, ANKLE1, PARP15, RIMS2, OPA3, ZNF814, PSPN, CTC-281F24.3, CFAP97D1, RP11-646I6.3, AP006285.1, AP006285.2, CYP3A5, ATP6V0A2, EFCAB12, RGR, GRM6, ST8SIA5, FFAR4, C15orf40, ZNF527,
CCDC122, AKAP5, AC110926.4, CATSPERB, NPAP1, ZNF660, ZNF37BP, ZNF587, ABRAXAS1, TCAF2, GPR82, RPAP2, EFCAB6, LYRM7, HNRNPA1P54, ZNF19, HLA-L, ZNF675, TTC16, MOBP, PDCD6IPP2, CDH7, ZNF445, CEP43, SMIM31,
LRTOMT, IZUMO2, TRIM52, CFAP69, KPNA5, POU5F2, RP11-583F2.1, ZNF37A, ETF1P2, BEND2, ACTR3B, BTNL9, RP11-402K9.1, EXOSC6, DAPK2, PSMG4, KCNK3, AC016712.1, LINC02210, LY9, KCNV1, SLC52A1, SLC36A2, DNAL1, FBXO24
